Compound: A-1331852
Species: Homo sapiens
Database: Probes & Drugs

Targets (4):
- BCL2 (BCL2 apoptosis regulator): biochemical pActivity 8.22
- BCL2L1 (BCL2 like 1): inhibitor, antagonist; biochemical pActivity 8.2; cellular pActivity 8.2
- BCL2L2 (BCL2 like 2): biochemical pActivity 8.4
- MCL1 (MCL1 apoptosis regulator, BCL2 family member): biochemical pActivity 6.85
